# MYC K562 HG19 (part 2 of 2)

Organism: Homo sapiens
Source: ChEA3, ENCODE ChIP-seq library
Content: genes bound by the factor in one ENCODE ChIP-seq experiment

Putative targets, continued:
NDUFA6, NDUFA7, NDUFA8, NDUFAB1, NDUFAF1, NDUFAF3, NDUFAF4, NDUFB10, NDUFB11, NDUFB2, NDUFB3, NDUFB4, NDUFB5, NDUFB7, NDUFB9, NDUFS1, NDUFS3, NDUFS4, NDUFS5, NDUFS6, NDUFS7, NDUFV2, NDUFV3, NEAT1, NECAB3,
NECAP1, NECAP2, NEDD1, NEDD4L, NEDD8, NEDD8-MDP1, NEFH, NEK11, NEK2, NEK5, NEK8, NEK9, NELFA, NELFB, NELFCD, NEMF, NEMP1, NEMP2, NENF, NET1, NETO2, NEU1, NEU3, NEURL2, NF1,
NFAT5, NFATC2IP, NFATC3, NFATC4, NFE2L1, NFE2L2, NFE2L3, NFIA, NFIC, NFKB1, NFKBIA, NFKBIZ, NFX1, NFXL1, NFYB, NFYC, NGLY1, NGRN, NHEJ1, NHLH1, NHLRC2, NHLRC3, NHP2, NICN1, NIF3L1,
NIFK, NIP7, NIPA1, NIPA2, NIPSNAP2, NIPSNAP3A, NIPSNAP3B, NIT1, NKAP, NKAPP1, NKIRAS1, NKTR, NLE1, NLN, NLRX1, NMD3, NME1, NME1-NME2, NME2, NME3, NME6, NME7, NME9, NMRAL1, NMT1,
NOAZFP, NOB1, NOC2L, NOC3L, NOC4L, NOCT, NOD1, NOL10, NOL11, NOL12, NOL3, NOL6, NOL7, NOL8, NOL9, NOLC1, NOM1, NOMO2, NOMO3, NOP10, NOP14, NOP16, NOP2, NOP53, NOP56,
NOP58, NOSIP, NOTCH2, NOTCH2NLA, NPAT, NPC1, NPEPPS, NPHP4, NPL, NPLOC4, NPM1, NPPA-AS1, NPRL2, NPRL3, NQO1, NR1D1, NR1D2, NR1H2, NR2C1, NR2C2AP, NR3C2, NR4A2, NR6A1, NRAS, NRBF2,
NRF1, NRN1L, NSA2, NSFL1C, NSMCE1, NSMCE2, NSMCE3, NSUN2, NSUN3, NSUN4, NSUN5, NSUN6, NT5C, NT5C3A, NT5DC1, NT5DC2, NT5DC3, NT5M, NTAN1, NTAQ1, NTMT1, NTPCR, NTRK1, NUB1, NUBP1,
NUBP2, NUBPL, NUCB1, NUCB2, NUCKS1, NUCLEOLIN, NUDC, NUDCD1, NUDCD2, NUDCD3, NUDT1, NUDT13, NUDT15, NUDT17, NUDT18, NUDT19, NUDT21, NUDT22, NUDT3, NUDT5, NUDT6, NUDT9, NUF2, NUFIP1, NUMB,
NUMBL, NUP107, NUP133, NUP153, NUP155, NUP188, NUP205, NUP210, NUP214, NUP35, NUP42, NUP43, NUP50, NUP54, NUP62, NUP62CL, NUP85, NUP88, NUP93, NUP98, NUS1, NUSAP1, NUTF2, NVL, NXF1,
NXT1, OAF, OAS3, OAZ1, OAZ2, OBI1, OCA2, OCIAD1, OCRL, ODC1, OGA, OGDH, OGDHL, OGFOD1, OGFOD2, OGG1, OGT, OIP5, OIP5-AS1, OLA1, OLFML2B, OLMALINC, OPA1, OPA3, OPN3,
OR2L13, OR51B5, OR52A5, ORAI3, ORC1, ORC3, ORC5, ORMDL1, OS9, OSBP, OSBPL11, OSBPL3, OSBPL5, OSBPL7, OSGEP, OSGIN1, OST4, OSTC, OSTM1, OTUB2, OTUD3, OTUD4, OTUD6B, OVCA2, OXNAD1,
OXR1, OXSM, OXSR1, P2RX7, P4HA1, P4HA2, P4HA3, P4HB, P4HTM, PA2G4, PAAF1, PABIR1, PABIR2, PABPC1, PABPC4, PACC1, PACRGL, PACSIN1, PACSIN3, PADI4, PAFAH1B1, PAFAH1B2, PAFAH1B3, PAFAH2, PAGE1,
PAGE5, PAICS, PAIP1, PAIP2, PAK1, PAK1IP1, PAK2, PAK4, PAK6, PALB2, PALM3, PAM16, PAN2, PANK2, PANK3, PANX1, PAPOLA, PAPSS1, PAQR3, PAQR4, PARD6A, PARK7, PARL, PARN, PARP1,
PARP3, PARP9, PARS2, PATZ1, PAXBP1, PBLD, PBRM1, PC, PCBD2, PCBP1, PCBP1-AS1, PCBP2, PCCB, PCDHGA2, PCED1A, PCGF3, PCGF5, PCGF6, PCID2, PCK2, PCLAF, PCM1, PCNA, PCNA-AS1, PCNP,
PCNT, PCNX1, PCOLCE, PCSK4, PCYOX1L, PCYT1A, PDAP1, PDCD1, PDCD10, PDCD11, PDCD2, PDCD2L, PDCD5, PDCD6, PDCD6IP, PDCL3, PDE12, PDE3B, PDF, PDHA1, PDHB, PDHX, PDIA4, PDIA5, PDIA6,
PDIK1L, PDK3, PDLIM1, PDLIM5, PDP2, PDPK1, PDRG1, PDS5A, PDS5B, PDSS1, PDXDC2P, PDXK, PDXP, PDZD8, PEBP1, PECR, PEDS1, PEDS1-UBE2V1, PELP1, PEMT, PEPD, PER1, PER2, PERP, PES1,
PET117, PEX10, PEX11B, PEX12, PEX13, PEX14, PEX16, PEX19, PEX26, PEX3, PEX6, PEX7, PFAS, PFDN2, PFDN5, PFKFB3, PFKL, PFKM, PFN1, PGAM1, PGAM5, PGAP2, PGBD1, PGBD4, PGK1,
PGM2, PGP, PGPEP1, PGRMC2, PGS1, PHAX, PHB1, PHB2, PHETA1, PHF14, PHF19, PHF2, PHF20L1, PHF21A, PHF5A, PHIP, PHKA2, PHKG2, PHLDA1, PHPT1, PHRF1, PHTF2, PI4K2B, PI4KA, PIAS1,
PIAS2, PIBF1, PICALM, PICK1, PIF1, PIGA, PIGB, PIGC, PIGG, PIGK, PIGL, PIGM, PIGN, PIGP, PIGQ, PIGT, PIGU, PIGW, PIGY, PIGZ, PIH1D1, PIH1D2, PIK3CA, PIK3CD, PIK3IP1,
PIK3R1, PIK3R3, PIK3R4, PIKFYVE, PILRB, PIM3, PIN4, PINK1, PINX1, PIP4K2A, PIP4K2C, PIP4P1, PIP5K1A, PISD, PITHD1, PITPNA, PITPNB, PIWIL4, PKD2L2, PKLR, PKM, PKN1, PKN2, PKNOX1, PLA2G12A,
PLA2G15, PLAA, PLAAT1, PLAAT3, PLAGL2, PLAT, PLAUR, PLBD1, PLBD2, PLCG2, PLCL2, PLCXD2, PLD6, PLEC, PLEKHA1, PLEKHA2, PLEKHA4, PLEKHA8, PLEKHB2, PLEKHF1, PLEKHF2, PLEKHJ1, PLEKHM1P1, PLEKHM3, PLEKHO1,
PLK1, PLK3, PLK4, PLLP, PLOD1, PLOD3, PLPBP, PLPP6, PLPP7, PLS1, PLSCR1, PLSCR4, PLXNA3, PM20D2, PML, PMM2, PMPCA, PMS1, PMS2, PMS2P3, PMVK, PNISR, PNKP, PNMA3, PNMT,
PNN, PNO1, PNP, PNPO, PNPT1, PNRC2, POC1A, POC5, PODXL2, POFUT1, POGK, POGLUT1, POGLUT2, POGLUT3, POLA1, POLA2, POLD1, POLD2, POLD3, POLDIP2, POLDIP3, POLE2, POLE3, POLE4, POLG,
POLG2, POLH, POLI, POLL, POLQ, POLR1A, POLR1B, POLR1C, POLR1E, POLR1F, POLR1G, POLR1H, POLR2C, POLR2D, POLR2H, POLR2I, POLR2J, POLR2J3, POLR2K, POLR2L, POLR2M, POLR3A, POLR3B, POLR3C, POLR3D,
POLR3E, POLR3F, POLR3G, POLR3H, POLR3K, POLRMT, POM121, POM121C, POMP, POMT1, POMT2, POP1, POP4, POP5, POP7, POR, POU2F1, PPA1, PPA2, PPAN, PPAN-P2RY11, PPARGC1B, PPAT, PPCDC, PPCS,
PPDPF, PPFIBP2, PPHLN1, PPIA, PPIB, PPIC, PPID, PPIE, PPIF, PPIG, PPIH, PPIL1, PPIL2, PPIL3, PPIL4, PPM1G, PPM1J, PPOX, PPP1CC, PPP1R13L, PPP1R14A, PPP1R14B, PPP1R14C, PPP1R15A, PPP1R15B,
PPP1R16B, PPP1R21, PPP1R3E, PPP1R7, PPP1R8, PPP2CA, PPP2CB, PPP2R1B, PPP2R3B, PPP2R3C, PPP2R5B, PPP2R5E, PPP3CA, PPP3CC, PPP3R1, PPP4R3A, PPP4R3B, PPP5C, PPP6C, PPRC1, PPTC7, PPWD1, PQBP1, PRADC1, PRAME,
PRC1, PRCC, PRDM1, PRDM10, PRDM10-DT, PRDM4, PRDX2, PRDX3, PRDX4, PRDX5, PRDX6, PREB, PRECSIT, PRELID1, PRELID2, PRELID3A, PRELID3B, PREP, PREPL, PRICKLE1, PRICKLE3, PRIM2, PRKAA1, PRKAB1, PRKAB2,
PRKAG1, PRKAR1B, PRKAR2A, PRKAR2B, PRKCD, PRKDC, PRKN, PRKRIP1, PRKX, PRMT1, PRMT3, PRMT5, PRMT7, PROCA1, PRORP, PRORSD1P, PROSER1, PRP4K, PRPF18, PRPF19, PRPF3, PRPF31, PRPF38A, PRPF38B, PRPF4,
PRPF40A, PRPF40B, PRPF6, PRPF8, PRPSAP1, PRPSAP2, PRR14L, PRRC1, PRRC2C, PRRT3, PRSS21, PRSS38, PRSS8, PRTFDC1, PRXL2B, PSAT1, PSD, PSD3, PSIP1, PSMA1, PSMA2, PSMA3, PSMA3-AS1, PSMA4, PSMA5,
PSMA6, PSMA7, PSMB1, PSMB2, PSMB3, PSMB4, PSMB5, PSMB6, PSMB7, PSMC1, PSMC2, PSMC3, PSMC3IP, PSMC4, PSMC5, PSMC6, PSMD1, PSMD13, PSMD14, PSMD2, PSMD3, PSMD4, PSMD5, PSMD6, PSMD7,
PSMD9, PSME1, PSME2, PSME3, PSME3IP1, PSME4, PSMG1, PSMG3-AS1, PSMG4, PSPH, PSRC1, PSTPIP2, PTAR1, PTBP1, PTBP3, PTCD1, PTCD2, PTCD3, PTCH1, PTDSS1, PTDSS2, PTGER3, PTGES2, PTGES3, PTGIR,
PTGR2, PTK2, PTK2B, PTMA, PTMS, PTOV1, PTP4A2, PTPMT1, PTPN1, PTPN18, PTPN2, PTPN21, PTPN22, PTPN23, PTPN4, PTPRJ, PTPRN2, PTPRS, PTRH1, PTRH2, PTRHD1, PTTG1, PUF60, PUM1, PUM3,
PURB, PURG, PURPL, PUS1, PUS7, PUS7L, PUSL1, PVT1, PWP1, PWP2, PXMP4, PXT1, PYCR1, PYCR2, PYCR3, PYROXD2, QARS, QPCTL, QRFP, QRICH1, QRSL1, QSOX1, QSOX2, QTRT1, QTRT2,
R3HCC1, R3HDM1, RAB10, RAB11A, RAB11B, RAB11FIP1, RAB11FIP2, RAB1A, RAB22A, RAB24, RAB27A, RAB29, RAB2B, RAB31, RAB32, RAB33B, RAB34, RAB35, RAB36, RAB39A, RAB3B, RAB3D, RAB3IL1, RAB3IP, RAB40C,
RAB4A, RAB5A, RAB5C, RAB7A, RAB8A, RABEPK, RABGAP1, RABGGTA, RABGGTB, RACGAP1, RAD1, RAD17, RAD18, RAD21-AS1, RAD23A, RAD23B, RAD50, RAD51, RAD51AP1, RAD51AP2, RAD51C, RAD54B, RAD54L, RAD9A, RADIL,
RAE1, RAF1, RAI1, RAI14, RALA, RALB, RALBP1, RALGAPA1, RALGAPB, RALGDS, RALGPS1, RALGPS2, RALY, RAMAC, RAN, RANBP1, RANBP2, RANBP3, RANGAP1, RAP1GDS1, RAP2C, RAPGEF3, RAPGEF6, RARS1, RARS2,
RASA1, RASAL2, RASGRP1, RASL10B, RASL11B, RASSF1, RASSF7, RB1, RBBP4, RBBP6, RBBP8, RBBP9, RBFA, RBFOX2, RBL1, RBM10, RBM12, RBM14, RBM14-RBM4, RBM15, RBM15B, RBM17, RBM18, RBM19, RBM20,
RBM25, RBM26, RBM26-AS1, RBM27, RBM28, RBM3, RBM33, RBM34, RBM38, RBM39, RBM4, RBM41, RBM43, RBM45, RBM4B, RBM6, RBM7, RBM8A, RBMS2, RBMX, RBMX2, RBP5, RBPJ, RBSN, RBX1,
RCAN1, RCBTB1, RCC1, RCC2, RCCD1, RCHY1, RCL1, RCSD1, RDH10, RDH13, RDM1, RECQL, RECQL4, RECQL5, REEP2, REEP3, RELL2, RELT, REPIN1, REPS1, REPS2, RERE, RETREG3, REV1, REV3L,
REXO1, REXO2, REXO4, RFC1, RFC3, RFC4, RFESD, RFK, RFT1, RFWD3, RFX2, RFX3, RFX5, RFXANK, RFXAP, RGP1, RGS14, RGS16, RGS5, RHAG, RHBDD1, RHBDD2, RHBDD3, RHCE, RHEB,
RHEBL1, RHOA, RHOBTB3, RHOC, RHOH, RHOT1, RHOT2, RHOXF2, RHOXF2B, RHPN1, RIC1, RIDA, RIF1, RIGI, RILPL2, RIOK1, RIOK2, RIOX2, RIPK2, RLF, RLN3, RMDN3, RMI1, RMI2, RMND1,
RMND5A, RMND5B, RMRP, RNASEH1, RNASEH1-DT, RNASEH2A, RNASEH2B, RNASEK, RNASET2, RNF11, RNF113A, RNF114, RNF121, RNF123, RNF125, RNF126, RNF130, RNF138, RNF139, RNF141, RNF144A, RNF145, RNF149, RNF151, RNF166,
RNF167, RNF181, RNF182, RNF185, RNF187, RNF19A, RNF2, RNF207, RNF216, RNF26, RNF32, RNF34, RNF4, RNF44, RNF5P1, RNF6, RNF7, RNF8, RNFT1, RNFT2, RNH1, RNMT, RNPC3, RNPEPL1, RNPS1,
RNU11, RNU12, RNU4ATAC, RNU6ATAC, RO60, ROMO1, RP2, RP9P, RPA2, RPAIN, RPAP1, RPAP2, RPE, RPF2, RPGR, RPGRIP1L, RPIA, RPL10, RPL10A, RPL11, RPL12, RPL13, RPL13A, RPL13AP5, RPL14,
RPL15, RPL17, RPL18, RPL18A, RPL19, RPL21, RPL21P28, RPL22, RPL22L1, RPL23, RPL23A, RPL23AP53, RPL23AP7, RPL24, RPL26, RPL26L1, RPL27, RPL27A, RPL28, RPL29, RPL3, RPL30, RPL31, RPL32, RPL32P3,
RPL34, RPL35, RPL35A, RPL36, RPL36A, RPL36A-HNRNPH2, RPL36AL, RPL37, RPL37A, RPL38, RPL39, RPL4, RPL41, RPL5, RPL6, RPL7, RPL7A, RPL7L1, RPL9, RPLP0, RPLP1, RPLP2, RPP14, RPP25, RPP30,
RPP40, RPPH1, RPRD1A, RPRD1B, RPS10, RPS10-NUDT3, RPS11, RPS12, RPS13, RPS14, RPS15, RPS15A, RPS16, RPS17, RPS19, RPS19BP1, RPS2, RPS20, RPS21, RPS23, RPS24, RPS25, RPS26, RPS27, RPS27A,
RPS27L, RPS28, RPS29, RPS3, RPS3A, RPS5, RPS6, RPS6KA4, RPS6KB1, RPS6KB2, RPS6KC1, RPS7, RPS8, RPS9, RPSA, RPTOR, RPUSD2, RPUSD4, RRAGA, RRBP1, RRM1, RRM2, RRM2B, RRN3, RRP1,
RRP12, RRP15, RRP1B, RRP36, RRP7A, RRP7BP, RRP8, RRP9, RRS1, RSAD1, RSBN1, RSF1, RSL1D1, RSL24D1, RSPH3, RSRC1, RSRC2, RSU1, RTBDN, RTF1, RTL6, RTL8C, RTN4, RTN4IP1, RTTN,
RUFY1, RUNDC3A, RUSC1, RUSC1-AS1, RUSC2, RUVBL1, RUVBL2, RWDD1, RWDD2B, RWDD4, RXYLT1, S100A1, S100A13, S100P, S100PBP, S100Z, SAAL1, SACK1A, SACK1G, SACK1H, SACM1L, SAE1, SAFB, SAFB2, SAGE1,
SAMD10, SAMHD1, SAMM50, SAMSN1, SAP18, SAP30BP, SAP30L-AS1, SAR1A, SARNP, SARS2, SART1, SASH3, SASS6, SAT1, SAXO6, SAYSD1, SBDS, SBDSP1, SBF2, SCAF11, SCAF4, SCAMP1, SCAMP3, SCAMP4, SCAND1,
SCAND2P, SCAP, SCARB1, SCARB2, SCARNA13, SCARNA16, SCARNA2, SCD, SCFD1, SCFD2, SCLT1, SCN5A, SCN9A, SCNM1, SCO1, SCPEP1, SCRIB, SCRN3, SDAD1, SDC1, SDF2, SDF2L1, SDF4, SDHC, SDHD,
SDR42E1, SDSL, SEC11C, SEC13, SEC14L1, SEC16A, SEC22A, SEC22B, SEC23A, SEC23B, SEC23IP, SEC24A, SEC24C, SEC24D, SEC31A, SEC61A1, SEC61B, SEC61G, SEC62, SEC63, SECISBP2, SECISBP2L, SEH1L, SELENOI, SELENOK,
SELENOS, SELPLG, SEM1, SEMA4C, SEMA6C, SEMA7A, SENP1, SENP2, SENP5, SEPHS2, SEPSECS, SEPTIN11, SEPTIN2, SEPTIN7, SEPTIN7P2, SERAC1, SERBP1, SERGEF, SERHL2, SERINC5, SERP1, SERPINB9, SERPINF1, SERTAD2, SESN2,
SETD2, SETD4, SETD6, SETDB1, SETMAR, SETX, SF1, SF3A1, SF3A2, SF3A3, SF3B1, SF3B3, SF3B5, SFI1, SFMBT1, SFPQ, SFSWAP, SFT2D2, SFT2D3, SFXN2, SFXN4, SGCE, SGMS1, SGO1, SGO2,
SGPL1, SGPP1, SGSM1, SGSM2, SGSM3, SGTA, SH2D2A, SH2D3A, SH3BGR, SH3BGRL2, SH3BGRL3, SH3BP1, SH3GL1, SH3GLB1, SH3RF1, SH3TC2, SHARPIN, SHB, SHBG, SHC1, SHCBP1, SHKBP1, SHMT1, SHPRH, SHQ1,
SIAH1, SIAH2, SIGLEC17P, SIK2, SIKE1, SINHCAF, SIPA1, SIRAL1, SIRT1, SIRT4, SIRT5, SIRT6, SIVA1, SKA1, SKA3, SKIC3, SKIC8, SLBP, SLC10A4, SLC10A7, SLC11A2, SLC12A2-DT, SLC12A7, SLC12A9, SLC13A3,
SLC16A1, SLC16A6, SLC16A9, SLC19A1, SLC19A2, SLC1A5, SLC20A1, SLC20A2, SLC22A5, SLC25A1, SLC25A10, SLC25A11, SLC25A12, SLC25A13, SLC25A16, SLC25A19, SLC25A21, SLC25A23, SLC25A27, SLC25A29, SLC25A3, SLC25A32, SLC25A33, SLC25A36, SLC25A37,
SLC25A38, SLC25A39, SLC25A4, SLC25A40, SLC25A44, SLC25A46, SLC25A48, SLC25A51, SLC25A53, SLC25A6, SLC26A2, SLC26A5, SLC27A2, SLC27A4, SLC29A2, SLC29A3, SLC2A1, SLC2A10, SLC2A3, SLC2A4, SLC2A4RG, SLC2A8, SLC30A1, SLC30A4, SLC30A5,
SLC30A6, SLC30A7, SLC30A9, SLC31A2, SLC33A1, SLC33A2, SLC35A3, SLC35A4, SLC35A5, SLC35B2, SLC35B3, SLC35B4, SLC35D2, SLC35D4, SLC35E1, SLC35E3, SLC35E4, SLC35G1, SLC37A1, SLC37A4, SLC38A1, SLC38A12, SLC38A5, SLC38A7, SLC39A1,
SLC39A10, SLC39A11, SLC39A13, SLC39A14, SLC39A3, SLC39A6, SLC39A8, SLC39A9, SLC3A2, SLC40A1, SLC43A2, SLC43A3, SLC45A4, SLC46A1, SLC49A4, SLC4A11, SLC50A1, SLC52A2, SLC5A6, SLC60A2, SLC61A1, SLC6A6, SLC6A9, SLC75A1, SLC7A11,
SLC7A5, SLC7A5P1, SLC7A5P2, SLC7A6, SLC7A6OS, SLC9A5, SLC9B1, SLC9D1, SLCO4A1, SLF1, SLIRP, SLTM, SLU7, SLX9, SMAD4, SMAD9, SMAP1, SMARCA2, SMARCA4, SMARCAD1, SMARCC1, SMARCC2, SMARCD1, SMARCD2, SMARCE1,
SMC1A, SMC2, SMC3, SMC5, SMCHD1, SMG6, SMG7, SMG7-AS1, SMG8, SMG9, SMIM11, SMIM26, SMNDC1, SMPD2, SMTN, SMU1, SMUG1, SMURF1, SMURF2, SMYD2, SMYD3, SMYD4, SMYD5, SNAI1, SNAI3-AS1,
SNAP29, SNAP47, SNAPC2, SNAPC3, SNAPC5, SNAPIN, SNAR-G2, SND1, SNF8, SNHG1, SNHG10, SNHG11, SNHG12, SNHG15, SNHG20, SNHG3, SNHG4, SNHG5, SNHG6, SNHG7, SNHG8, SNHG9, SNIP1, SNORA10, SNORA13,
SNORA14B, SNORA16A, SNORA17A, SNORA17B, SNORA21, SNORA24, SNORA26, SNORA33, SNORA3A, SNORA3B, SNORA41, SNORA44, SNORA48, SNORA50C, SNORA51, SNORA52, SNORA57, SNORA6, SNORA61, SNORA64, SNORA68, SNORA70, SNORA71D, SNORA78, SNORA7A,
SNORA80B, SNORA84, SNORA9, SNORD100, SNORD101, SNORD104, SNORD105, SNORD110, SNORD12, SNORD12B, SNORD12C, SNORD15A, SNORD16, SNORD18A, SNORD1C, SNORD22, SNORD24, SNORD25, SNORD26, SNORD27, SNORD28, SNORD29, SNORD30, SNORD31, SNORD32A,
SNORD35B, SNORD36A, SNORD36B, SNORD37, SNORD38A, SNORD38B, SNORD42A, SNORD42B, SNORD43, SNORD44, SNORD45A, SNORD45C, SNORD46, SNORD48, SNORD49A, SNORD49B, SNORD4A, SNORD4B, SNORD50A, SNORD50B, SNORD51, SNORD52, SNORD55, SNORD60, SNORD65,
SNORD68, SNORD72, SNORD74, SNORD75, SNORD76, SNORD77, SNORD78, SNORD79, SNORD88C, SNORD93, SNRNP200, SNRNP25, SNRNP27, SNRNP40, SNRNP48, SNRNP70, SNRPA, SNRPA1, SNRPB, SNRPB2, SNRPC, SNRPD1, SNRPD2, SNRPE, SNRPF,
SNRPG, SNTB2, SNX10, SNX14, SNX17, SNX18, SNX19, SNX2, SNX24, SNX3, SNX4, SNX5, SNX8, SOCS1, SOCS2, SOCS4, SOD1, SOHLH1, SOHLH2, SON, SORBS1, SORD, SOSTDC1, SOX12, SOX18,
SP1, SP140L, SP2, SP8, SP9, SPAG16, SPAG17, SPAG5, SPAG8, SPAST, SPATA13, SPATA2, SPATA20, SPATA24, SPATA2L, SPATA4, SPC25, SPCS1, SPCS2, SPDYC, SPEF1, SPEN, SPG11, SPG21, SPG7,
SPHK1, SPHK2, SPI1, SPIDR, SPIN3, SPIRE2, SPNS1, SPO11, SPOCK1, SPPL2B, SPPL3, SPR, SPRY1, SPRY4, SPRYD4, SPSB2, SPTSSA, SPTY2D1, SQLE, SRD5A1, SRD5A3, SREBF2, SREK1, SREK1IP1, SRF,
SRFBP1, SRGAP3, SRM, SRP19, SRP54, SRP68, SRP72, SRP9, SRPRA, SRRD, SRRM1, SRRM2, SRRM3, SRRT, SRSF1, SRSF10, SRSF11, SRSF2, SRSF3, SRSF4, SRSF5, SRSF6, SRSF7, SS18, SS18L1,
SS18L2, SSBP1, SSBP4, SSH2, SSR1, SSR3, SSRP1, SSU72, SSX1, SSX2IP, ST13, ST3GAL3, ST6GALNAC3, ST6GALNAC6, ST7-OT4, ST7L, STAG1, STAG3L4, STAM, STAR, STARD7, STARD9, STAT1, STAT2, STAT5B,
STAT6, STAU1, STEAP1B, STEAP3, STIL, STIM1, STK10, STK11, STK11IP, STK17B, STK25, STK26, STK38, STK39, STK4, STMN1, STN1, STOM, STOML1, STOML2, STRADA, STRADB, STRAP, STRN3, STT3A,
STT3B, STUB1, STX18, STX18-AS1, STX2, STX4, STX5, STX6, STXBP1, STXBP4, STYXL1, SUCLA2, SUCLG1, SUFU, SUGP2, SUGT1, SUGT1P1, SUGT1P3, SULT1A2, SUMF1, SUMF2, SUMO1, SUMO1P1, SUMO2, SUMO3,
SUN1, SUN3, SUPT16H, SUPT20H, SUPT3H, SUPT5H, SUPV3L1, SURF1, SURF2, SURF4, SURF6, SUSD3, SUV39H1, SUV39H2, SVOP, SWI5, SWT1, SYAP1, SYCE2, SYCP2L, SYDE2, SYMPK, SYN2, SYNCRIP, SYNGAP1,
SYNGR1, SYNJ2BP, SYNJ2BP-COX16, SYNRG, SYP, SYS1-DBNDD2, SYTL1, TAB1, TAB3, TAC1, TACC3, TACO1, TADA2A, TAF1, TAF10, TAF12, TAF13, TAF15, TAF1B, TAF1C, TAF1D, TAF2, TAF4B, TAF5, TAF5L,
TAF6L, TAF7, TAF9, TAF9B, TAGLN2, TAMM41, TANGO6, TAPT1, TARBP1, TARBP2, TARDBP, TARS1, TARS2, TASOR2, TATDN1, TBC1D10A, TBC1D10B, TBC1D13, TBC1D17, TBC1D2, TBC1D22A, TBC1D23, TBC1D25, TBC1D2B, TBC1D5,
TBC1D8B, TBCB, TBCCD1, TBCD, TBCE, TBCEL, TBCK, TBK1, TBKBP1, TBL1X, TBL1XR1, TBL2, TBL3, TBP, TBX1, TCEA1, TCEAL9, TCEANC, TCEANC2, TCERG1, TCF15, TCF3, TCF7L2, TCHP, TCL1B,
TCN1, TCN2, TCOF1, TCP1, TCP11, TCTA, TCTN3, TDG, TDP1, TDRD7, TEAD1, TEAD3, TEC, TEF, TEFM, TEKT4P2, TELO2, TENT2, TENT4A, TENT4B, TENT5C, TERF1, TERF2, TERF2IP, TESC,
TESMIN, TET1, TET2, TEX10, TEX11, TEX261, TEX264, TEX9, TFAM, TFAP4, TFB1M, TFB2M, TFCP2, TFDP1, TFDP2, TFIP11, TFPT, TFR2, TGDS, TGFB1, TGFB2, TGFBR1, TGOLN2, TGS1, THADA,
THAP1, THAP3, THAP5, THAP6, THAP7, THAP7-AS1, THAP8, THAP9, THNSL1, THOC1, THOC2, THOC5, THOC6, THOC7, THOP1, THRAP3, THSD1P1, THUMPD2, THUMPD3, TIAL1, TICAM2, TIGD1, TIGD5, TIGD6, TIGD7,
TIMELESS, TIMM10, TIMM10B, TIMM13, TIMM17A, TIMM17B, TIMM21, TIMM22, TIMM44, TIMM8A, TIMM8B, TIMM9, TIMMDC1, TIMP1, TINF2, TIPARP, TIPRL, TJAP1, TK1, TKFC, TLCD1, TLCD3A, TLE3, TLE4, TLE6,
TM2D3, TM4SF19, TM4SF19-DYNLT2B, TM7SF2, TM7SF3, TM9SF1, TM9SF2, TM9SF4, TMA7, TMBIM1, TMC7, TMCC1, TMCO1, TMCO6, TMED1, TMED10, TMED3, TMED4, TMED5, TMED7, TMED7-TICAM2, TMED8, TMED9, TMEM101, TMEM106B,
TMEM107, TMEM108, TMEM11, TMEM115, TMEM116, TMEM120A, TMEM120B, TMEM126A, TMEM127, TMEM129, TMEM131, TMEM131L, TMEM132A, TMEM135, TMEM138, TMEM140, TMEM143, TMEM145, TMEM147, TMEM14A, TMEM14B, TMEM14C, TMEM150A, TMEM161A, TMEM161B,
TMEM164, TMEM167A, TMEM167B, TMEM168, TMEM169, TMEM170A, TMEM175, TMEM179B, TMEM18, TMEM183A, TMEM183BP, TMEM185B, TMEM186, TMEM187, TMEM192, TMEM198, TMEM198B, TMEM201, TMEM203, TMEM209, TMEM214, TMEM222, TMEM234, TMEM25, TMEM35B,
TMEM37, TMEM39A, TMEM39B, TMEM41A, TMEM41B, TMEM43, TMEM44, TMEM45A, TMEM50B, TMEM51, TMEM52, TMEM53, TMEM64, TMEM65, TMEM68, TMEM69, TMEM79, TMEM86A, TMEM87A, TMEM8B, TMEM94, TMEM97, TMEM9B, TMF1, TMOD2,
TMPO, TMSB10, TMT1A, TMT1B, TMTC3, TMTC4, TMUB1, TMX1, TMX2, TMX2-CTNND1, TMX3, TNFAIP1, TNFAIP3, TNFRSF10A, TNFRSF10B, TNFRSF11A, TNFRSF21, TNFRSF8, TNFSF9, TNIP2, TNK1, TNPO1, TNPO2, TNPO3, TNRC18,
TNRC6A, TOB2P1, TOE1, TOGARAM1, TOLLIP, TOMM20, TOMM22, TOMM34, TOMM40, TOMM40L, TOMM5, TOMM6, TOMM70, TOP1, TOP1MT, TOP2B, TOP3A, TOP3B, TOPBP1, TOR1A, TOR1AIP1, TOR1AIP2, TOR1B, TOR2A, TOR3A,
TP53, TP53BP1, TP53I11, TP53TG1, TPCN1, TPCN2, TPD52L1, TPD52L2, TPGS2, TPH2, TPK1, TPP2, TPPP3, TPR, TPRKB, TPRN, TPT1, TPTE2P3, TPX2, TRA2A, TRABD, TRADD, TRAF3, TRAF3IP2-AS1, TRAF4,
TRAF7, TRAFD1, TRAIP, TRAM1, TRAM2, TRAP1, TRAPPC10, TRAPPC2, TRAPPC2L, TRAPPC3, TRAPPC4, TRAPPC6A, TRAPPC8, TRDMT1, TREML2, TRIAP1, TRIB2, TRIM11, TRIM14, TRIM2, TRIM25, TRIM35, TRIM37, TRIM38, TRIM4,
TRIM41, TRIM44, TRIM56, TRIM58, TRIM59, TRIM6-TRIM34, TRIM65, TRIM8, TRIOBP, TRIP13, TRIP4, TRIP6, TRIT1, TRMT1, TRMT10B, TRMT10C, TRMT11, TRMT112, TRMT13, TRMT1L, TRMT2A, TRMT5, TRMT6, TRMT61A, TRMT61B,
TRNAU1AP, TRNP1, TRNT1, TROAP, TRPC4AP, TRPM7, TRPT1, TRPV2, TRUB1, TRUB2, TSC1, TSC22D3, TSC22D4, TSEN15, TSEN2, TSEN34, TSFM, TSG101, TSGA10, TSKU, TSLIG1, TSLIG3A, TSLIG3C, TSN, TSNAX,
TSNAX-DISC1, TSPAN17, TSPYL6, TSR1, TSR2, TST, TSTD2, TTC1, TTC12, TTC13, TTC14, TTC19, TTC21B, TTC27, TTC3, TTC31, TTC32, TTC33, TTC38, TTC39B, TTC4, TTC9C, TTF1, TTF2, TTI1,
TTK, TTLL12, TTLL5, TUBA1B, TUBA1C, TUBA4B, TUBAL3, TUBB2A, TUBB4A, TUBD1, TUBE1, TUBGCP3, TUBGCP6, TUFM, TUSC2, TUT1, TUT4, TWSG1, TXLNA, TXLNG, TXN, TXN2, TXNDC12, TXNDC16, TXNDC17,
TXNDC2, TXNIP, TXNL1, TXNL4A, TXNRD1, TXNRD2, TYK2, TYMS, TYRO3, TYW1, TYW1B, TYW2, TYW3, TYW5, U2AF1, U2AF2, U2SURP, UAP1L1, UBA1, UBA3, UBA52, UBA6, UBA6-DT, UBAC1, UBAC2,
UBAC2-AS1, UBALD1, UBAP1, UBAP2, UBAP2L, UBASH3A, UBB, UBE2A, UBE2B, UBE2D1, UBE2D2, UBE2D3, UBE2D4, UBE2E1, UBE2E3, UBE2F, UBE2F-SCLY, UBE2G2, UBE2H, UBE2I, UBE2K, UBE2L6, UBE2N, UBE2Q2, UBE2Q2P1,
UBE2R2, UBE2S, UBE2T, UBE2V2, UBE2W, UBE2Z, UBE3C, UBE3D, UBE4A, UBE4B, UBFD1, UBIAD1, UBL4A, UBL5, UBLCP1, UBOX5, UBP1, UBQLN1, UBQLN2, UBQLN4, UBR1, UBR2, UBR4, UBR5, UBR7,
UBTD2, UBXN10, UBXN7, UBXN8, UCHL3, UCHL5, UCK1, UCK2, UCKL1, UCP2, UEVLD, UFC1, UFD1, UFL1, UFM1, UFSP1, UGDH, UGGT1, UGGT2, UGP2, UHRF2, UIMC1, ULBP1, ULK3, UMPS,
UNC13B, UNC13D, UNC45A, UNC50, UNC5B, UNC93B1, UNG, UNK, UPF2, UPF3B, UPRT, UQCR10, UQCR11, UQCRC1, UQCRFS1, UQCRH, UQCRQ, URB1, URB2, URGCP, URGCP-MRPS24, URM1, UROD, UROS, USE1,
USF1, USO1, USP1, USP10, USP14, USP15, USP16, USP18, USP2, USP20, USP24, USP3, USP31, USP32, USP34, USP36, USP38, USP39, USP45, USP48, USP5, USP6NL, USP8, USPL1, UTP11,
UTP14A, UTP15, UTP18, UTP20, UTP23, UTP25, UTP3, UTP4, UTP6, UVRAG, UVSSA, UXT, VAC14, VAMP2, VAMP4, VANGL1, VASP, VAV1, VCPIP1, VCPKMT, VDAC2, VDAC3, VDR, VEGFA, VENTXP7,
VEZT, VGF, VHL, VILL, VKORC1L1, VMA22, VMP1, VPS13A, VPS13B, VPS13C, VPS13D, VPS16, VPS18, VPS25, VPS26A, VPS26C, VPS28, VPS29, VPS33A, VPS33B, VPS35, VPS36, VPS37A, VPS37B, VPS37C,
VPS37D, VPS39, VPS41, VPS4B, VPS50, VPS8, VSTM4, VTA1, VTI1A, VTRNA1-2, VTRNA1-3, VTRNA2-1, VWA8, VWDE, WAC, WARS2, WASF1, WASF2, WASF3, WASHC2A, WASHC2C, WASHC4, WASHC5, WASL, WBP11,
WDFY1, WDFY3-AS2, WDHD1, WDPCP, WDR1, WDR12, WDR13, WDR18, WDR19, WDR24, WDR27, WDR3, WDR31, WDR33, WDR36, WDR4, WDR41, WDR43, WDR45, WDR45B, WDR5, WDR53, WDR54, WDR55, WDR5B,
WDR62, WDR7, WDR70, WDR74, WDR75, WDR76, WDR77, WDR83, WDR89, WDSUB1, WDTC1, WEE1, WFDC3, WFS1, WIPF3, WNK4, WNT10B, WNT11, WNT9A, WNT9B, WRAP53, WRAP73, WRNIP1, WT1-AS, WTAP,
WWC2, WWOX, WWP1, WWP2, XAB2, XBP1, XIST, XPC, XPNPEP1, XPNPEP3, XPO1, XPO4, XPO5, XPO6, XPO7, XPOT, XRCC1, XRCC3, XRCC4, XRCC5, XRCC6, XRN2, XRRA1, XTBD1, XXYLT1,
XYLB, XYLT2, YAE1, YAF2, YARS1, YARS2, YBEY, YBX1, YBX3, YDJC, YEATS4, YIF1A, YIF1B, YIPF2, YIPF3, YIPF5, YJU2, YJU2B, YKT6, YLPM1, YME1L1, YPEL1, YRDC, YTHDC2, YTHDF1,
YTHDF2, YTHDF3, YWHAB, YWHAE, YWHAG, YWHAH, YWHAQ, YY1AP1, ZBED11, ZBED5, ZBED8L, ZBTB1, ZBTB10, ZBTB11, ZBTB17, ZBTB20, ZBTB21, ZBTB24, ZBTB25, ZBTB26, ZBTB3, ZBTB35, ZBTB37, ZBTB39, ZBTB4,
ZBTB40, ZBTB42, ZBTB48, ZBTB49, ZBTB5, ZC2HC1A, ZC2HC1C, ZC3H10, ZC3H11A, ZC3H12A, ZC3H13, ZC3H15, ZC3H18, ZC3H3, ZC3H4, ZC3H6, ZC3H7B, ZC3H8, ZC3HAV1, ZC3HC1, ZCCHC10, ZCCHC17, ZCCHC4, ZCCHC7, ZCCHC8,
ZCCHC9, ZCRB1, ZCWPW1, ZDBF2, ZDHHC12, ZDHHC13, ZDHHC14, ZDHHC16, ZDHHC18, ZDHHC21, ZDHHC3, ZDHHC4, ZDHHC5, ZDHHC6, ZEB1-AS1, ZEB2-AS1, ZFAND2B, ZFAND5, ZFAS1, ZFAT, ZFP30, ZFP36, ZFP36L1, ZFP36L2, ZFP41,
ZFP69B, ZFP82, ZFP91, ZFP91-CNTF, ZFPM1, ZFR, ZFYVE1, ZFYVE16, ZFYVE21, ZFYVE26, ZFYVE27, ZFYVE28, ZFYVE9, ZGPAT, ZKSCAN1, ZKSCAN3, ZKSCAN8, ZMAT2, ZMAT3, ZMAT5, ZMIZ1, ZMIZ2, ZMPSTE24, ZMYM1, ZMYM3,
ZMYM4, ZMYM6, ZMYND19, ZMYND8, ZNF101, ZNF121, ZNF138, ZNF142, ZNF143, ZNF146, ZNF148, ZNF160, ZNF165, ZNF17, ZNF174, ZNF175, ZNF18, ZNF180, ZNF181, ZNF182, ZNF195, ZNF197, ZNF2, ZNF20, ZNF202,
ZNF205, ZNF207, ZNF212, ZNF213, ZNF215, ZNF22, ZNF222, ZNF224, ZNF226, ZNF227, ZNF229, ZNF23, ZNF230, ZNF233, ZNF239, ZNF248, ZNF25, ZNF252P, ZNF253, ZNF257, ZNF263, ZNF264, ZNF266, ZNF271P, ZNF274,
ZNF276, ZNF277, ZNF28, ZNF280C, ZNF280D, ZNF281, ZNF285, ZNF286B, ZNF292, ZNF296, ZNF3, ZNF300, ZNF300P1, ZNF317, ZNF321P, ZNF322, ZNF324, ZNF326, ZNF333, ZNF334, ZNF33A, ZNF33B, ZNF343, ZNF347, ZNF350,
ZNF354A, ZNF354B, ZNF367, ZNF37A, ZNF394, ZNF395, ZNF397, ZNF408, ZNF410, ZNF425, ZNF428, ZNF43, ZNF438, ZNF445, ZNF45, ZNF460, ZNF461, ZNF468, ZNF48, ZNF480, ZNF483, ZNF485, ZNF488, ZNF490, ZNF496,
ZNF497, ZNF500, ZNF501, ZNF502, ZNF510, ZNF511, ZNF512, ZNF513, ZNF519, ZNF521, ZNF525, ZNF527, ZNF530, ZNF540, ZNF543, ZNF546, ZNF548, ZNF551, ZNF552, ZNF554, ZNF559-ZNF177, ZNF561, ZNF562, ZNF564, ZNF565,
ZNF566, ZNF571, ZNF572, ZNF573, ZNF574, ZNF575, ZNF579, ZNF580, ZNF581, ZNF582, ZNF585A, ZNF586, ZNF587, ZNF589, ZNF592, ZNF593, ZNF594, ZNF595, ZNF597, ZNF598, ZNF599, ZNF600, ZNF611, ZNF613, ZNF615,
ZNF619, ZNF620, ZNF621, ZNF622, ZNF628, ZNF629, ZNF630, ZNF644, ZNF655, ZNF664, ZNF671, ZNF675, ZNF677, ZNF684, ZNF689, ZNF691, ZNF692, ZNF695, ZNF696, ZNF697, ZNF706, ZNF707, ZNF711, ZNF718, ZNF726,
ZNF74, ZNF740, ZNF747, ZNF749, ZNF75A, ZNF76, ZNF761, ZNF764, ZNF766, ZNF767P, ZNF770, ZNF771, ZNF775, ZNF776, ZNF778, ZNF781, ZNF783, ZNF785, ZNF787, ZNF789, ZNF79, ZNF791, ZNF792, ZNF805, ZNF808,
ZNF814, ZNF815P, ZNF823, ZNF830, ZNF837, ZNF843, ZNF845, ZNF850, ZNF862, ZNF876P, ZNF883, ZNF91, ZNFX1, ZNG1B, ZNHIT1, ZNHIT2, ZNHIT3, ZNHIT6, ZNRD2, ZNRF1, ZNRF2, ZNRF3, ZP3, ZPR1, ZRANB3,
ZRSR2, ZSCAN12, ZSCAN21, ZSCAN22, ZSCAN25, ZSCAN30, ZSCAN32, ZSCAN9, ZSWIM3, ZSWIM7, ZW10, ZWILCH, ZWINT, ZZZ3
